# CG3919 (uncharacterized protein)

Organism: Drosophila melanogaster
Source: GTRD 18.06
Method: at least one ChIP-seq meta-cluster of the factor in the promoter, -1000 to +100 bp from the transcription start site

Bound genes (437):
Ac13E, Ac78C, Act5C, Adk2, Alh, Alp12, amon, AMPdeam, Amun, AnxB10, aru, ASPP, AspRS, asRNA:CR43243, asRNA:CR44431, asRNA:CR44512, asRNA:CR44866, asRNA:CR44982, asRNA:CR45682, asRNA:CR46005, asRNA:CR46264, Atet, Atg17, Atxn7, B52,
Bacc, bbx, bcd, Bem46, bib, brwl, Btk, bves, bys, C1GalTA, C3G, C901, CadN, CAH3, CAP, CBP, Cbs, CCAP-R, Cdk12, CG10433, CG10527, CG10660, CG10713, CG10958, CG11041,
CG11151, CG11170, CG11275, CG1142, CG11635, CG11964, CG12075, CG1208, CG12268, CG12316, CG12643, CG12935, CG13085, CG13101, CG13204, CG13501, CG13566, CG13631, CG13737, CG13931, CG14100, CG14207, CG14269, CG14434, CG14818,
CG14830, CG14853, CG14984, CG15211, CG15529, CG15628, CG15646, CG15717, CG15747, CG15784, CG1635, CG17075, CG17104, CG17754, CG17778, CG17896, CG17982, CG1812, CG18507, CG2145, CG2258, CG2772, CG2816, CG2930, CG3009,
CG30440, CG31038, CG3104, CG31075, CG31174, CG31431, CG31808, CG31886, CG32115, CG32512, CG32767, CG32772, CG33946, CG34038, CG34196, CG34221, CG34398, CG34417, CG3603, CG3638, CG3655, CG4199, CG42237, CG42268, CG42272,
CG42524, CG42613, CG42747, CG4297, CG4338, CG43658, CG43736, CG44569, CG45064, CG45065, CG45544, CG4558, CG4586, CG4766, CG4914, CG5535, CG5541, CG5611, CG5758, CG5888, CG5910, CG6178, CG6231, CG7330, CG7694,
CG7943, CG8034, CG8188, CG8420, CG8531, CG9471, CG9522, CG9784, CG9921, chas, chb, Chd1, Cht11, Cht7, cnc, CngA, Cnx99A, Coa8, Coq7, Cp190, cpo, Cpr62Ba, Cpr72Eb, CR33222, cry,
CycE, Cyp310a1, Cyp4d20, Cyp6a16, DCP2, Dh31-R, dikar, DIP1, DNaseII, dnc, Dp, Dpit47, dpr20, Drat, ds, dsd, Dsp1, Dus2, dx, E(spl)m7-HLH, E(spl)mdelta-HLH, ed, eEF1alpha1, Egfrap, eIF2Bbeta,
elav, Ent2, Fas2, Fatp2, FBgn0003328, FBgn0021818, FBgn0028336, FBgn0036999, FBgn0086031, FBgn0260441, FBgn0265191, Fbxl4, Fer1HCH, Fer2LCH, Fhos, Fkbp14, fkh, fliI, Fmo-1, fray, Fsn, futsch, fw, fzr, Gapdh2,
Gprk2, Gs2, GstT4, Hex-A, Hexo2, HmgZ, Hmt4-20, HP6, Hrb87F, Hrd3, Hs3st-A, Hsc70-5, htk, Ids, IntS6, Inx7, Ir94h, ITP, jbug, Jheh1, js, Kah, Kal1, Karl, kek1,
l(1)G0320, l(2)k01209, lncRNA:CR31840, lncRNA:CR32636, lncRNA:CR33218, lncRNA:CR34335, lncRNA:CR42657, lncRNA:CR42794, lncRNA:CR43126, lncRNA:CR43399, lncRNA:CR43649, lncRNA:CR43716, lncRNA:CR43940, lncRNA:CR43963, lncRNA:CR44091, lncRNA:CR44149, lncRNA:CR44222, lncRNA:CR44366, lncRNA:CR44421, lncRNA:CR44498, lncRNA:CR44503, lncRNA:CR44547, lncRNA:CR44620, lncRNA:CR44635, lncRNA:CR44636,
lncRNA:CR44651, lncRNA:CR44655, lncRNA:CR44699, lncRNA:CR44709, lncRNA:CR44712, lncRNA:CR44810, lncRNA:CR44867, lncRNA:CR44936, lncRNA:CR45030, lncRNA:CR45052, lncRNA:CR45243, lncRNA:CR45306, lncRNA:CR45419, lncRNA:CR45595, lncRNA:CR45650, lncRNA:CR45668, lncRNA:CR45906, lncRNA:CR46229, Lpin, Mad, Mal-A5, mamo, Mec2, MED15, MFS10,
Mgstl, mir-2491, mlt, moody, Mpc1, Msp300, mthl5, Mtl, Myd88, MYPT-75D, ND-ASHI, nebu, nej, Nepl19, Nepl20, NK7.1, Nmda1, nord, nrv1, Nup35, Oat, Obp99b, org-1, Osi24, OtopLa,
out, p38a, P5CDh1, Pal1, par-6, Pax, pbl, Pde11, Pdrg1, Pgant9, Pgk, ph-p, PH4alphaNE1, Phyhd1, pico, PIG-Q, pigs, PKD, PNPase, pnut, pod1, prage, prtp, Ptp99A, Ptpmeg2,
PTPMT1, px, Rab18, rdgC, regucalcin, Reph, RhoGAP19D, rin, RluA-1, Rnp4F, Rok, RpL32, RpL35, RpL7A, RpS15Aa, RpS19a, RpS21, RpS28b, RpS6, Rtca, Rtel1, SAK, sano, SCaMC, scaRNA:MeU5-C46,
scu, sea, Setd3, sff, shep, shop, Sk2, SkpA, sm, smg, snoRNA:Me28S-A1322, snoRNA:Me28S-A774a, snoRNA:Me28S-A774b, snoRNA:Or-aca2, snoRNA:Psi18S-1347a, Spn100A, spri, Sptr, sqd, Sqor, Src64B, ssx, stan, stg, Stt3A,
sty, Swt1, Syx4, Tak1, Tango2, Ten-a, Tet, Tgi, Timp, tmod, Tob, Top1, TRAM, Treh, Trf4-1, Trmt6, tRNA:Gln-TTG-2-1, tRNA:Glu-CTC-3-1, tRNA:Leu-CAA-2-2, trol, Tsp42El, Tsp5D, tth, tty, Tusp,
tutl, twz, U2af50, Ugalt, Ugt50B3, UK114, unc-5, wech, Wnt4, wtrw, Xe7, yin
